# dolichyl pyrophosphate Man9GlcNAc2 alpha-1,3-glucosyltransferase activity

Organism: Bos taurus
Source: Gene Ontology annotations
Aspect: molecular function
Evidence codes: IBA biological aspect of ancestor; IEA electronic annotation

Catalysis of the addition of the first glucose residue to the lipid-linked oligosaccharide precursor for N-linked glycosylation; the transfer of glucose from dolichyl phosphate glucose (Dol-P-Glc) on to the lipid-linked oligosaccharide Man(9)GlcNAc(2)-PP-Dol.

Genes annotated directly (1):
- ALG6 (ALG6 alpha-1,3-glucosyltransferase): enables, IEA; IBA

Identifier: GO:0042281
Synonyms: dolichyl-P-Glc:Man9GlcNAc2-PP-dolichyl glucosyltransferase activity
Parent terms: is a dolichyl-phosphate-glucose-glycolipid alpha-glucosyltransferase activity
